parietal foramina
Homo sapiens, Rat Genome Database disease ontology annotations

An inherited neural tube defect that is characterized by enlarged openings in the parietal bones of the skull, has material basis in mutation in the ALX4 gene or MSX2 gene.

Identifier: DOID:0060285
Synonyms: Caitlin marks; Catlin marks; Cranium Bifidum, Hereditary; Cranium Bifidum Occultum; Enlarged Parietal Foramina; foramina parietalia permagna
Parent terms: is a neural tube defect; is a Encephalocele
Child terms with annotated genes: Parietal Foramina 1 (1); Parietal Foramina with Cleidocranial Dysplasia (1); Parietal Foramina 2 (1)
Evidence codes: EXP inferred from experiment; IAGP association of genotype and phenotype; ISS sequence or structural similarity

Genes annotated directly (3):
- MSX2 (msh homeobox 2): EXP from CTD PMID:11137991; IAGP from ClinVar PMID:10742103; IAGP from ClinVar PMID:10767351; 5 more
- ALX4 (ALX homeobox 4): EXP from CTD PMID:11137991; IAGP from ClinVar; ISS from MouseDO
- SET (SET nuclear proto-oncogene): IAGP from ClinVar PMID:25741868
